# congenital disorder of glycosylation type IIg

Organism: Mus musculus
Source: Alliance of Genome Resources disease annotations
Evidence codes: IEA electronic annotation

A congenital disorder of glycosylation type II that has material basis in a mutation of the COG1 gene on chromosome 17q25.1.

Associated genes (1):
- Cog1 (component of oligomeric golgi complex 1): implicated via orthology, IEA based on COG1 (Hsa)

Identifier: DOID:0070259
Synonyms: carbohydrate deficient glycoprotein syndrome type IIg; CDG2G; CDGII/COG1 cerebrocostomandibular-like syndrome; CDG IIG; CDGIIG; COG1 CONGENITAL DISORDER OF GLYCOSYLATION
Parent terms: is a congenital disorder of glycosylation type II; is a autosomal recessive disease
